# neurexin clustering involved in presynaptic membrane assembly

Organism: Rattus norvegicus
Source: Gene Ontology annotations
Aspect: biological process
Evidence codes: ISO sequence orthology; ISS sequence or structural similarity

The receptor clustering process involved in assembly of the presynaptic membrane in which neurexins are localized to distinct domains in the cell membrane. Neurexins are synaptic cell surface proteins which act as cell recognition molecules at nerve terminals.

Genes annotated directly (1):
- Nlgn1 (neuroligin 1): involved in, ISS; ISO

Identifier: GO:0097115
Synonyms: presynaptic neurexin clustering
Parent terms: is a receptor clustering; part of presynaptic membrane assembly
